Removal of the Flap Intermediate
Homo sapiens, Harmonizome dataset Reactome Pathways 2024

Link: https://reactome.org/PathwayBrowser/#/R-HSA-69166
Set type: pathway
Association: protein-pathway associations from curated pathways
Measurement: association by literature curation

Genes (14):
- DNA2 (DNA replication helicase/nuclease 2)
- FEN1 (flap structure-specific endonuclease 1)
- PCNA (proliferating cell nuclear antigen)
- POLA1 (DNA polymerase alpha 1, catalytic subunit)
- POLA2 (DNA polymerase alpha 2, accessory subunit)
- POLD1 (DNA polymerase delta 1, catalytic subunit)
- POLD2 (DNA polymerase delta 2, accessory subunit)
- POLD3 (DNA polymerase delta 3, accessory subunit)
- POLD4 (DNA polymerase delta 4, accessory subunit)
- PRIM1 (DNA primase subunit 1)
- PRIM2 (DNA primase subunit 2)
- RPA1 (replication protein A1)
- RPA2 (replication protein A2)
- RPA3 (replication protein A3)
